Organism: Homo sapiens
Source: ChEA3, ENCODE ChIP-seq library
Content: genes bound by the factor in one ENCODE ChIP-seq experiment

Putative targets (1823):
ACAP1, ERI1, ABHD8, ZNF785, HINT1, LRRC8C-DT, TEX22, CHGB, PIAS2, HYOU1, TMC5, MTCH2, KCTD18, WIF1, TNFSF12-TNFSF13, CPEB3, RMI1, KRI1, FRMD6-AS1, SYNRG, REPS1, STIP1, MRPL11, PINK1, SACK1H,
SLC30A5, PKNOX2, QSOX1, BCAT2, H1-1, TM7SF3, CAPN1, FAM161B, SGPP1, ABHD3, MTMR6, GNB1L, ANKRD18DP, CCND1, SRSF9, PRAME, SNX19, ARSL, FBXO34, PREP, DNAJB6, BCAR3, IMP4, DET1, CLUHP3,
AGAP2-AS1, CRYBB2P1, RBM47, SDF2L1, PIGW, VASP, H3-3A, CDC25B, NCOR1, PLPP6, PIP4P2, ADORA2B, CPAP, CLDN6, AKAP1, RSPH3, MINDY2, IRAK2, RMDN3, ZNF611, ZNF280C, CLYBL, FAM50B, GTF2F1, MRPS33,
APOO, STX17, SH3RF1, BTBD6, GEMIN4, TMBIM1, RNF144A, RAB21, NECAP2, NUDT22, ITGA1, SNORD32A, OAF, PNMA6A, HMGN4, MCFD2, APBB1, TNFRSF14, KIFC3, PRMT7, HCG11, TNFRSF10A, GTF2IRD2B, DAZAP2, EMC9,
GTF2H2C, CT45A1, RIMS1, KRTAP9-4, PRSS50, MAP3K20, NIPBL, HSPA2, NDUFAB1, SSU72, CMPK1, RELT, MAPK1IP1L, CETN4P, FNTB, CLOCK, GTPBP10, PCP4, TTC13, ATG16L1, RPL22L1, KLHDC9, VTI1A, GRK4, PRTFDC1,
TLL2, ASF1A, AK3, RBPJL, PRDM4, GLIPR1L2, PIR, LIX1, TSC22D3, GLTP, ALOXE3, ENOX1, PCGF5, CPE, TTC5, GPSM2, BRMS1, RPL29, PSMC3IP, CHMP5, PCGEM1, ZNF781, DCTN1, SAE1, NFKB1,
HSPE1, KIF20B, MSL1, ALG10, NOM1, CITED2, TRIB3, MOB2, IFI35, ZNF140, CYP7B1, SPATS2, PCDHB7, GFM1, CGRRF1, CFAP58, FAM8A1, CAD, PCDHGB7, TOM1L1, SNAR-G2, TIMCC, WDR41, POLR2H, SYNGR1,
MORF4L2, PBLD, DEF8, CCDC163, MTHFD1L, KDELR1, CTNNB1, STOML1, USP25, HSPH1, STYK1, GDE1, UBXN2B, CCZ1, CT45A6, CCDC59, TMEM67, RHOT1, SLC60A2, SLC36A1, XRN2, KRTCAP2, PCDH15, HMGB3P1, DUSP11,
TFIP11, DYNLT2B, FCSK, ZNF585A, ZCCHC18, DRG2, MCIDAS, RPS4X, ARHGAP17, TRIM61, SRBD1, PPP1CB, KBTBD2, SGSM3, SETD1A, MICAL3, IPO9, TEX13A, LOH12CR2, METAP1, DFFB, AQR, CCDC7, SERTAD2, GTSE1,
XPOT, DGAT2, SPECC1, FAM53A, B3GLCT, KIF2C, SMARCC2, F5, UQCRC1, TAFA2, PRKCE, DDX6, SOS1, QDPR, ZC3H10, HEATR5A, GEMIN7, LRRC71, CDK17, PCDHB8, LILRA1, MREG, CLDN1, RWDD3, FOXK1,
FRG1, RPP40, CDKN2A, HEBP1, POLR2J3, PCDHGC3, RNF208, RUBCN, PALM3, OCRL, FAM86EP, NSMCE4A, OSBPL6, PIGH, SSRP1, EMID1, B4GALNT1, FGD6, SYPL1, XYLB, POU2F1, ZC3H14, ARB2A, GOLPH3L, EPN2,
MNMIP1, CUL4A, AKAP17A, IFT38, ARFGEF2, IFFO1, TTC39B, ZNF114, VPS4A, ITGA10, ADAM32, CTPS1, ATP6V0E2, CSK, SLC35B4, RAI14, TRPC4AP, STRBP, MTHFSD, FBXL8, SNX7, PPP2R5B, BCRP2, TMEM62, SDC1,
LRIF1, MT1DP, TPST1, ZNF75A, MED4, NGFR, SMCHD1, GALNT4, EHD3, CNIH1, GPRASP1, TMEM107, ANKRD52, EHD2, NETO2, ADD2, ARCN1, FOXA3, RRP1, TMEM222, PCCB, LPIN3, RIMBP3B, PRDX5, ESYT2,
EIF3C, SCG2, ZC3H13, GNPDA2, COIL, NR2C1, RGS10, UBA6, MARVELD2, MIR3185, HTT-AS, GRIN2C, PMPCB, PHF7, MIR4505, FLNB, NEXMIF, SNCB, PSRC1, EEA1, FZD4, RRP8, TPPP3, SYS1, KCNJ11,
PARP1, JADE1, SCAMP1, MND1, SLAIN2, TTC22, NCBP2, PTGER1, RERG, GAB1, BIRC3, GALNT16, SOAT1, KRIT1, PPP1R14A, TMEM238, NIPAL2, N4BP3, B4GALT3, PPP1CA, ALDH7A1, RDX, DYNC2H1, TEN1, ERICH1,
MIR3196, ALKBH5, RETREG2, ZNF638, CCDC142, ANKRD6, PLEKHA8P1, SMYD3, UBL7, AFTPH, DNAJC30, GBA1, ULK2, RUFY4, VCY, BIRC2, CAPN5, TLR10, RINT1, GJC3, ENDOV, TRPM2, RGPD8, ASB8, FUT4,
EID2B, LPIN1, TTC7B, INKA2, ARHGAP42, GMEB1, MAMLD1, TIPARP-AS1, NIPSNAP2, MARS1, TTC27, ACTA2, GGCX, DPP8, ANKRD13C, RBPJ, CRIP1, EXD3, FBXO43, MRM1, ERMN, BMS1P1, ZC4H2, SLC25A4, ERO1B,
CISD3, EEF1A2, VPS8, PDZD9, ZNF593, CMTR1, PABPC4, ALG5, ENOSF1, ZBTB45, TIGD1, SRD5A3, AGO1, MRPL38, MAPK8IP1, GALNT10, PPIF, NMU, TOMM20L, SCAF8, CCDC149, FBXO6, GEM, EXO5, RWDD4,
HSBP1L1, MIR197, UBFD1, IRF2BP1, NBEA, RASGRP1, POFUT3, LPAR1, NOC3L, SDHAP3, FAM66C, ALG6, ANKIB1, MYO19, ACAD10, PAK6, GCHFR, IL6R, MBTPS2, LYPD6B, PRSS35, CACNG7, TNFSF12, ANKS6, RNF141,
DENND6B, CALB2, TSPAN6, PRKCG, EXD1, ANKRD36B, KLHL27, RGPD6, PDS5B, FBH1, PCDHGA12, CENPV, GPRC5B, JAK2, TSR2, MAP3K1, KIFAP3, SELPLG, KCTD19, CEBPA, SNX17, TIGD4, ZKSCAN8, PIGG, STARD10,
UTP25, PLK3, BNIP3L, PDS5A, P4HTM, PFDN4, POLDIP3, MEST, TMEM272, FSCN1, NOL7, VSTM4, PNMA6B, ATG16L2, TP53RK, FIBP, HADHA, POLH, HARS2, RAB12, KCTD17, SNX10, OSBPL7, TIGD7, TSSK3,
ATP10D, SH3GLB1, CES3, RAD51D, ITM2C, PPP1R3D, NELFA, HES6, AMIGO3, ANP32B, AARS2, CFAP97, ZNF326, KLHL35, TMSB10, ZNF497, TNFRSF11A, PAICS, MARS2, VPS37C, RBBP6, CAMK4, PRNT, GGT7, ARL8B,
NRTN, ANO6, NMUR1, TMEM164, SRGAP3, PPM1F, STAM2, ZNF674, TMED8, MAP2K7, MLNR, TNFRSF21, RHBDD2, ABCA7, MS4A15, BBS5, KIAA1191, GPCPD1, SP4, ANKRD20A11P, OVCA2, HDAC7, PRR7, TMEM51, CCDC83,
SLC2A11, IBA57, SPR, RNF2, NAPB, KLHDC2, FAM76A, LRRTM3, ANTXR1, SNU13, WDR70, ECHDC2, EDAR, ERO1A, IRAK1, MOB1B, TOMM7, GSTA4, PCDHA4, ZNF174, MAP3K15, OTUD4, KLF10, TXLNG, UBR3,
COG2, NIPSNAP3B, PRSS30P, MYH7B, CHD9, SEC62, FRA10AC1, CHAC1, COXFA4L2, CATSPER4, DUSP4, ZNF76, SV2C, MIR449C, DPEP3, TMEM44, ZNF589, UBE2O, ARHGAP4, SCO2, PTPRE, SIRT4, METTL5, MIR1281, ZNF211,
COCH, WIPF2, GDF15, FAM124A, SLC26A6, RBM10, MYH10, SSNA1, PPDPF, PEG10, SNAI1, GTPBP4, ZNF746, FLRT3, BOLA3, SEPTIN2, ZNHIT6, RASGEF1C, DTWD1, PSMD8, TMC7, SLC16A9, MBD1, CIB2, ANO3,
CDC42BPG, EIF5B, GPR176, HOOK2, AQP11, SEC24D, MED26, ATMIN, ALKBH4, NTAN1, EPRS1, ZNF786, DDX55, POLR3GL, CNNM3, PTPRK, CLU, RPS20, FAM78B, IER3IP1, MYO9A, MAPK8IP3, MOB3B, CELF1, FTSJ3,
ABHD15, EFHD1, COPS4, PPP3CC, LRRC36, HOMER1, ARPC3, BACH2, TLCD5, EIF1AY, LMBRD1, UBA6-DT, REEP5, UQCRH, MIR2277, LINC00240, SLC25A48, CHCHD5, PDRG1, SLC37A2, MIR3939, DENND4B, SPG11, PLXNB3, CLINT1,
EFNB1, DOP1A, ITGB4, COG8, ZNF212, PXDC1, IQGAP2, BECN1, HOMER3, PEBP1, TIMM8B, BRD7, GTF2H2B, TMOD1, NUS1, TMEM18, ZDHHC5, RHOC, TSFM, GSTZ1, CREBBP, SLC37A4, TRA2B, CMC4, HAR1A,
RBM48, EIF4E2, ROMO1, FXR1, CBS, MAPKBP1, LIMS1, RAB24, NFS1, ZNF232, ANAPC2, TAB1, POLR2J, AADAT, RPS15, CRLF3, TCTN3, MEAF6, LRRC8A, ARL4A, FAM225A, GGT5, COMTD1, SPAST, TTC33,
CCDC144CP, MIS18BP1, TADA1, SNORA17A, PDLIM5, CPSF1, SNORA8, MPPED2, IMPDH2, SNHG20, SRSF4, HEBP2, BAK1, HIF1AN, IRAK4, COTL1, PINX1, MAP7, GUSBP4, KLF8, RUNX1T1, VCX3A, ZCCHC4, PAQR9, CTR9,
RPL36A-HNRNPH2, EIF4EBP3, MIEN1, CD274, NABP2, MYO18A, PKN2, IRF9, LIN7B, DUSP18, SYNE2, HSPA4L, AMFR, EID2, FITM2, MECR, MRPL39, RRN3, SEC14L1, GGACT, PDSS2, NFKBIL1, KLHL3, ZNF221, PRMT3,
AGFG1, PSD3, CARM1, TVP23B, ZDHHC1, TRIM14, BRD9, CILK1, DDX46, ARG2, AAMP, F2R, SCN2A, COQ10B, KIAA0232, HTR1E, SNPH, PDE3B, LTO1, FAM43A, LRRC20, MAN2A1, MYL12B, CAMK2D, TMOD4,
ZNF627, RNF216P1, RNF123, P4HA1, KIF15, GLB1L3, ENDOG, HYKK, PDE4A, CREB3L4, FANCI, H4C15, CIAO3, ACBD6, ZSWIM7, MED17, EEF1AKMT2, PCDHB10, SAMD14, RNLS, BOLL, GTF2H2C_2, CGB2, ERCC4, MFAP3L,
TTLL4, CARS2, SNAI3-AS1, KIFC2, IFITM2, EEF2KMT, NDRG3, VCF1, STAP1, CEP104, MARCHF7, KCNT1, MICU2, HAAO, POLR2J4, LRRC8C, TRAF6, TM2D3, NOMO3, PLEKHJ1, KIF21A, APOBEC3F, IDH3G, GAA, PIGO,
SLC16A1, WRNIP1, NTHL1, AP4E1, IFT74, HARS1, FAM149B1, KYAT1, DAB2, GPKOW, PDGFD, ECI2, ELMO1, RARS1, TCL1A, SLC17A9, TBX21, PPP6C, MRPL58, STARD7, CR2, PPAT, DENND2C, CLUL1, FGF9,
UPRT, TRIP13, NDUFV1, MIR130A, MAST1, PKP4, COBLL1, HSDL2, INO80D, LPGAT1, RANBP9, FLNA, CASTOR3P, CEP120, SLC9A5, SLC29A3, CLGN, CYB561D1, N4BP1, ANKRD46, DGKD, PRSS21, NOC4L, CAB39, CYRIB,
ADAMTSL5, LIMA1, NDUFB11, NCEH1, BUD13, ABCA15P, RSAD1, CNOT7, TLR6, DSTYK, PLEKHG1, SEMA3G, ERLIN2, EXOG, RPL38, MLH3, BLTP3A, ZNF783, SHLD2P1, PDLIM1, RAB18, MICAL1, ESR1, EXOSC6, DCLRE1B,
EXOSC3, SELL, CSDE1, KAT5, PISD, DNM1, C1RL, AQP3, OMA1, PIGF, TRAPPC3, NLE1, HMSD, RADIL, ZNF691, MZT2B, BNIP1, PUF60, KIAA0040, RMDN1, NCOA4, ACO1, ZNF268, GPRC5A, LTBP2,
SRRM3, NDST2, SH3PXD2A, STAG1, GNPDA1, RPIA, EOMES, OXTR, SV2B, BOLA3-DT, DNLZ, NBN, GGNBP1, TMEM170A, MIR152, DYNLL1, BCL2L1, HSD17B6, PCSK5, HLCS, ZNF594, PTTG3P, SCAP, SLC7A6OS, GMDS,
CHST14, ZC3H12D, PTGS2, SORL1, BDH2, HCG25, ATP6V0B, ARV1, FAM86DP, TSTD2, ZNF398, RPL26L1, FASN, PRPF18, TMED3, SSBP4, RPL36, TP53, SMIM10L2B, MMACHC, MMP10, POFUT1, VCY1B, BMP2K, ANKRD2,
DNAJB14, DEXI, ULK3, TBC1D9B, NCAPH2, NID1, TMEM39A, ARF4, MRPL23, DNAAF1, HPD, ZCCHC9, CEP57L1, NFKBIA, TMEM106C, NFE2L3, LRWD1, EXOSC1, NSUN5P2, CATSPERD, MICALL1, SPPL3, MTDH, CAMLG, TTYH1,
RAPGEF3, SYN3, TRPT1, SCARA5, BAHD1, PML, ADAP1, IL17D, TXNRD1, KIF5A, C8G, NUP43, OSGEPL1, FAM133B, LRRC59, TAMM41, SECISBP2L, PIK3IP1, PHKB, NF2, ACOT13, ANKFY1, HSD3B7, IGBP1, AEN,
SOCS4, RSPH1, ZNG1B, TMSB4Y, PHF24, THYN1, MKNK2, TBC1D20, TEX261, RP9P, TAF1C, HECW2, TLCD1, AOX1, ATN1, DRC4, STX16-NPEPL1, LANCL1, NUP160, HM13, ARSA, MIR636, SLC19A2, N4BP2L2, GRK2,
ZNF548, PIN1, ATP6V1G2, TAF12, FHIP2A, COQ10A, FAM225B, SPRYD7, TMEM145, IZUMO4, ITGB1BP2, ZFP14, THAP2, PLEKHA3, ITPK1, UBE3D, PCNX1, KIZ, ABCA2, C1QL4, CASP3, PTPDC1, DNMT3B, NDUFB3, STX16,
ECD, FAM162A, TACR1, FAM3C, EIF1AX, CPNE2, REEP3, MB, REXO2, NLRX1, MFSD11, PCID2, GNAS-AS1, STEAP1B, TOX4, TMEM205, DESI2, SLC44A3, GUCY1B1, SGCE, RAD1, UCHL5, STEAP1, ARHGDIA, PXK,
LUC7L2, ARSK, DOC2GP, RABGGTA, ANKRD13D, ARAP2, NAE1, WNK1, CALR3, POR, ACKR3, NCKAP1, PRKAG2, ANKRD36, PAH, AANAT, ERICH6, USP2, ZNF425, PSMD5, UBE2Z, DDX47, GALNT12, SCO1, ALCAM,
ADAMTS17, CSRNP2, ADAM17, LITAF, MDP1, CASK, CRBN, RNF114, GLUD2, MIF4GD, GPR160, SUGT1P3, FAF2, HDAC2, TGM2, TATDN2, BPGM, NOL9, TRAPPC2L, CDKN2B-AS1, PTP4A2, ZC3H7B, JAGN1, MOGS, HPDL,
RSBN1L, POMT2, TPH2, GATAD1, METTL2B, POMT1, PPP1R7, CYP2R1, ERGIC1, CNTNAP3B, PTPRU, TMCO6, MIPEP, BUD23, INSYN2B, SPRY4, CHD1L, USP51, NOB1, SLC35F1, ZNF219, PSME1, DOK3, TRAM1, TSLIG3C,
NOXA1, SETDB1, ECI1, PRDM1, EI24, CCDC88C, RAB11FIP2, CD24, SLC35B2, PARP2, TWF1, SLC25A15, SRF, ADSS2, TMEM184A, FAM201A, ARPP19, DENND5A, EIF2B4, FAM66E, DNAJC11, NADK2, PIP5K1C, KCNQ1, NDST3,
PTK2, NCOA5, CHMP6, INPP5E, TDRKH, SNORD111B, MTCP1, HCK, HIBCH, FYN, SARAF, FAM86B2, YKT6, TAF1B, OBP2B, KDM1A, ZNF696, ANKRD13C-DT, DPH7, HIC1, DENND3, GUSBP1, ITFG1, MDM2, GMPS,
HOTAIRM1, DECR1, GOT2, MIR4697, PRR16, RALGAPA1, EARS2, MELTF-AS1, TBCA, PCDHB13, KDM3B, CNR1, FAM131A, NBPF10, HBEGF, DIP2B, FGF7, ZNF555, NDUFB10, SNHG4, HNRNPUL1, SLC48A1, PAIP2, BRIX1, LSM11,
CREB1, LINC00526, GUSBP2, MIR3188, APOBEC3G, LRIG3, HS1BP3, BORCS5, NDUFAF4, TPK1, SMPD2, SRGAP1, GRAMD1C, PUS7L, ERMP1, SLC46A3, ZNF607, MAP2, TK1, NEK5, HSP90AB3P, IER2, EP400, SPOCK1, TLK2,
PGAP3, NCOA3, POLR3B, TNS2, KIFBP, H4C12, NDUFB7, RAB11A, ZNF266, DTL, AXIN1, SLC25A37, ANXA2P2, DDX51, PARL, MAN1A1, BTBD17, FUCA2, ASAP3, DMAC2, INTS3, TMEM255B, ACTR3C, PHAX, KITLG,
YARS2, APP, ZDHHC18, JADE3, RAB14, NTRK2, RFC2, RBM17, API5, HDAC6, H3P6, SRSF3, ZNF354A, ABLIM2, RNF39, R3HCC1, GYG1, RPL23AP82, NAA20, SNHG7, MTIF2, GTF2IRD2, POLR2J2, TRIM52, ZBBX,
ANKRD31, SMAGP, ABCC5, ULK4P3, MAN2C1, OST4, VPS13D, MOCS3, TLR1, VPS36, ZSCAN12, TRAPPC11, MIR155HG, GYS1, NIPAL1, CDS2, H4C4, CCDC6, ALKBH2, PPIP5K1, ECE2, VPS37A, TEN1-CDK3, RNF146, WDR5B,
EIF4A3, FCHO2, SOCS2, MYSM1, JMY, CFAP251, PXYLP1, SYCE3, YME1L1, GRPR, RBM45, TMEM150A, N4BP2, H2AZ2, TPD52L1, PPT1, YBX3, HMOX1, TMEM179B, THOC5, ZRANB2, PCDHGA11, PCNA, CD1D, EML1,
CDC73, CROCC, DPY19L1, ZNF385A, SLC19A1, MELTF, HTR7, CCR1, SAMD8, CADM1, WFDC10A, CHEK2, ZNF814, RAB6A, PRPF40B, DRC2, IDS, WRAP73, MED12L, GUK1, MYO1B, PTPRM, ZNHIT1, CASP6, FAM86C2P,
KIAA1328, NAA80, AK2, ARHGEF18, GPER1, GDPD1, UBAC1, RGS9, DDX50, OCIAD2, MAP4K2, SKIL, FAM171A2, UBE2Q2P1, ULBP1, TRAF1, RPL39L, CSNK1G2, ISM2, TMT1B, DEF6, WWC3, TPGS2, ZNF341, FRMD4B,
PAN3-AS1, PRB3, CEP135, MCM3AP-AS1, RHOT2, B3GALNT1, GATA6, IRF1, IFT46, SPRYD4, ABCC10, LINC00466, MLLT11, C2CD3, ATP5ME, PAK1, PLXNA3, COL8A2, RPS17, SEPSECS, AAAS, PELI1, EXT2, ODAD3, MUS81,
FANCA, ZC3H7A, POGK, ARSG, MATR3, TRAIP, SH3KBP1, ZDHHC6, INPP5F, PCDHGA2, ZNF554, NRG2, AKAP7, FZD3, LINC00891, SLC25A38, TRIP4, FBXO7, ABCA17P, ANKRD44, STEAP2, IGF1, NMT2, VPS25, CT45A5,
TPTE2P1, NSUN6, TOMM6, ALS2CL, SH3BP2, BRWD3, RPL3, ATAD2B, IFRD2, MOXD1, EGR2, TMC4, USP42, TMEM242, TUBBP5, NSUN5P1, LMBR1L, MAT2B, GOLM1, TUBA8, TMX4, SLC14A2, PIGC, TP53I11, RNF138P1,
HNRNPK, OSBPL3, ENTPD4, CDC42SE1, NXPH4, TSC2, USP20, FBXO4, GRIK4, TMEM116, NPPC, POLR1F, MDC1, TRAF4, IRAG1-AS1, WDHD1, LXN, NOP10, IKBIP, KAT2B, MBD2, INTS6L, RPS28, TALDO1, ACCS,
PRKCQ, SNRPD1, SF3A3, ABLIM3, ERCC5, ZHX2, BEND3, KCTD12, FADS1, ITPRID2, RPS3A, ADAM22, FAM224A, MAP4K5, GOSR1, TMEM219, CBLN2, KIF27, MAPT, CRACR2A, SNORD38A, ZNF701, LAMC1, PKN3, OR10G9,
MRPS2, TYRO3, SULF2, TTPAL, CUX1, CDC37L1, SLC16A14, CD80, FABP5, LMO1, FAM66B, GFI1, GNL2, ADPRS, DUSP12, DHRS11, MIR100HG, CENATAC, CDCA8, GIMAP2, ALDH5A1, ZNF775, PODNL1, RPL11, TOR2A,
FGFBP2, ZBTB33, ZNF282, CASP7, ZNF83, ENTPD7, PTPN9, TTC39A, MMAA, PLOD3, CTNNA2, H4C9, SOCS5, DTD1, MOAP1, HYCC2, FAM131C, TWSG1, CAB39L, NIP7, NOD1, BTBD18, ROR1, MIR22HG, MKNK1,
DNMT3A, FAM224B, MAST3, POMZP3, MTMR9, CCZ1B, THAP3, OTUD3, SCN3A, GALT, ACP2, MAP3K5, CREM, HADHB, MOB3A, NUDT15, RRS1, NEURL2, FAM66D, HMGN3, FOXO1, LSG1, HACL1, ARF6, EIF3G,
CPNE4, FNDC1, ELOVL7, ZNF133, SPRED2, RNF216, SNHG11, HECTD2, CLMN, BCAS4, GSTP1, PPP2CB, EP300, GLG1, CREB3, XTBD1, NDUFA7, ZNF250, HDDC3, ESAM, ZNF649, MIR718, MIR31HG, RCAN2, NUDT18,
ANKRD34A, CALCOCO2, SPEF2, FAM199X, TMEM35B, AP2A2, SLC25A51, QRFP, THUMPD1, OGFRL1, EML5, TCHP, MFHAS1, ABCD4, TIAM1, HBQ1, METTL2A, USP38, S1PR4, CGB1, CABP1, VPS26A, EIF2D, YDJC, DHRS13,
DDOST, DGCR6, CANX, TYSND1, ANKRD63, SH3BGRL3, CREG2, ARMC5, TIPRL, SAAL1, ODAD1, MIR663A, CCBE1, CATSPERG, SLC25A22, RSF1, ZNF767P, EHD1, SCRN2, FBXW5, SLC25A5-AS1, FAM66A, RAB1A, SCX, SLC31A2,
MRPL17, MIMS1, PPP1R21, DHRS7, GTF2H2, COL6A4P1, GAPVD1, STARD3, HAUS7, MIR384, SLC25A44, PSMG3-AS1, CT62, EXTL3, SMARCD1, PPA2, TBX1, VPS37D, MIR22, CBR4, RPP14, TAF15, KYNU, YTHDF2, MRPL34,
H3C2, FAM53B, IL15RA, APBA3, GALNT14, BARX2, POLR2C, TOMM22, NEDD4, CLTB, BICRA, ZNF143, RPL5, TIMP2, SNORD124, RPL36A, OR2L13, BATF2, SNAR-C3, RCC2, SLC27A2, ALG13, PHC3, PHTF1, NKIRAS1,
PFKFB3, NUDT17, CAMKK1, TRAPPC5, ITGB3, TRMT2A, COQ2, NKRF, FOXN3, NFU1, BSCL2, FUCA1, FBXO46, UBR7, HEXIM2, ABR, CSPP1, WNT5A, HSPE1-MOB4, TMBIM4, NBEAL2, APBB1IP, MIR1322

Experiment (factor, cell type, genome): CTCF GM10248 HG19
